Gene list: Fatty acid degradation
Species: Caenorhabditis elegans
Database: WormEnrichr library KEGG 2019
Set type: genes taking part in a curated pathway

Genes (50):
- acox-1.6 (Acyl-coenzyme A oxidase)
- acox-1.4 (Acyl-coenzyme A oxidase acox-1.4)
- alh-1 (Aldehyde dehydrogenase domain-containing protein;aldehyde dehydrogenase (NAD(+)))
- acs-5 (Long-chain-fatty-acid--CoA ligase)
- alh-4 (Aldehyde dehydrogenase)
- adh-5 (Alcohol dehydrogenase class-3)
- ech-4 (Delta(3),Delta(2)-enoyl-CoA isomerase)
- alh-11 (Aldehyde dehydrogenase domain-containing protein)
- kat-1 (Acetyl-CoA acetyltransferase homolog, mitochondrial)
- cpt-2 (Calponin-homology (CH) domain-containing protein;Choline/carnitine acyltransferase domain-containing protein)
- acs-16 (AMP-dependent synthetase/ligase domain-containing protein)
- T02G5.7 (Acetyl-CoA C-acetyltransferase)
- acdh-4 (Short/branched chain specific acyl-CoA dehydrogenase, mitochondrial)
- acdh-12 (Very long-chain specific acyl-CoA dehydrogenase, mitochondrial)
- acs-18 (Long-chain-fatty-acid--CoA ligase)
- ech-7 (putative enoyl-CoA hydratase, mitochondrial)
- acox-1.5 (putative acyl-coenzyme A oxidase acox-1.5)
- acdh-8 (medium-chain acyl-CoA dehydrogenase)
- acs-2 (Medium-chain acyl-CoA ligase ACSF2, mitochondrial)
- ech-9 (Enoyl-CoA Hydratase)
- alh-2 (Aldehyde dehydrogenase domain-containing protein)
- acdh-3 (Short/branched chain specific acyl-CoA dehydrogenase, mitochondrial)
- acox-1.2 (Acyl-coenzyme A oxidase acox-1.2)
- acs-3 (Long-chain-fatty-acid--CoA ligase)
- ech-1.1 (Trifunctional enzyme subunit alpha, mitochondrial)
- F54D5.7 (putative glutaryl-CoA dehydrogenase, mitochondrial)
- acs-17 (long-chain-fatty-acid--CoA ligase)
- acs-4 (long-chain-fatty-acid--CoA ligase)
- cpt-1 (carnitine O-palmitoyltransferase)
- acaa-2 (3-ketoacyl-CoA thiolase, mitochondrial)
- alh-5 (Aldehyde dehydrogenase)
- hacd-1 (3-hydroxyacyl-CoA dehydrogenase)
- F54C8.1 (putative 3-hydroxyacyl-CoA dehydrogenase F54C8.1)
- adh-1 (Alcohol dehydrogenase 1)
- acox-3 (Acyl-coenzyme A oxidase acox-3)
- acox-1.1 (Acyl-coenzyme A oxidase acox-1.1)
- acox-1.3 (Acyl-coenzyme A oxidase acox-1.3)
- sodh-2 (Alcohol dehydrogenase 2)
- alh-12 (Aldehyde dehydrogenase domain-containing protein)
- acdh-10 (putative medium-chain specific acyl-CoA dehydrogenase 10, mitochondrial)
- acs-13 (Long-chain-fatty-acid--CoA ligase)
- D2063.1 (alcohol dehydrogenase)
- acs-15 (long-chain-fatty-acid--CoA ligase)
- ech-6 (putative enoyl-CoA hydratase, mitochondrial)
- acdh-7 (Medium-chain specific acyl-CoA dehydrogenase, mitochondrial)
- hadb-1 (putative 3-ketoacyl-CoA thiolase)
- alh-9 (Putative aldehyde dehydrogenase family 7 member A1 homolog)
- ech-8 (Enoyl-CoA Hydratase)
- acdh-1 (Short/branched chain specific acyl-CoA dehydrogenase, mitochondrial)
- ech-1.2 (Trifunctional enzyme subunit alpha, mitochondrial)
